GO term: guanylate cyclase activity
Species: Mus musculus
Database: Gene Ontology annotations
Description: Catalysis of the reaction: GTP = 3',5'-cyclic GMP + diphosphate.
Identifier: GO:0004383
Synonyms: guanylyl cyclase activity
Parent terms: is a cyclase activity; is a phosphorus-oxygen lyase activity
Aspect: molecular function
Evidence codes: IBA biological aspect of ancestor; IDA direct assay; IEA electronic annotation; IMP mutant phenotype; ISO sequence orthology; ISS sequence or structural similarity

Genes annotated directly (7):
- Gucy1b2 (guanylate cyclase 1, soluble, beta 2): enables, IEA; ISO
- Gucy2c (guanylate cyclase 2c): enables, IMP PMID:9294128; IEA; ISS; IBA; 1 more
- Gucy2d (guanylate cyclase 2d): enables, IEA; ISO; ISS; IBA
- Gucy2e (guanylate cyclase 2e): enables, IDA PMID:21598940; IEA; IBA; ISO
- Gucy2g (guanylate cyclase 2g): enables, IDA PMID:14713286; IEA; IBA; ISS PMID:9422765
- Npr1 (natriuretic peptide receptor 1): enables, IDA PMID:11997476; IMP PMID:11997476; IDA PMID:16430226; IEA; 3 more
- Npr2 (natriuretic peptide receptor 2): enables, IDA PMID:14514678; IDA PMID:26522847; IDA PMID:29199951; IEA; 2 more

Genes annotated directly: enables, IEA; ISS; IBA; ISO (4):
Gucy1b1, Gucy2f, Gucy1a1, Gucy1a2

Complexes and other annotated entities (1):
- ANPR-A receptor complex: enables, IDA PMID:11997476
